# GOBP_POSITIVE_REGULATION_OF_CIRCADIAN_SLEEP_WAKE_CYCLE_SLEEP

Organism: Homo sapiens
Source: MSigDB 2026.2.Hs, GO biological process

positive regulation of circadian sleep/wake cycle, sleep

Members (5):
- ADORA2A (adenosine A2a receptor)
- GHRH (growth hormone releasing hormone)
- GHRHR (growth hormone releasing hormone receptor)
- GHRL (ghrelin and obestatin prepropeptide)
- MTNR1B (melatonin receptor 1B)

Exact source: GO:0045938
